Compounds and their targets, Probes & Drugs
Organism: Homo sapiens

PD232877: PKLR (biochemical pActivity 4.77); PKM (biochemical pActivity 5.19)
PD226759: PKLR (biochemical pActivity 4.84); PKM (biochemical pActivity 5.34)
ML265 Analog: PKLR (biochemical pActivity 5.1); PKM (biochemical pActivity 6.1)
PD231089: PKLR (biochemical pActivity 5.14); PKM (biochemical pActivity 5.02)
PD228998: PKLR (biochemical pActivity 5.24); PKM (biochemical pActivity 5.12)
PD232767: PKLR (biochemical pActivity 5.44); PKM (biochemical pActivity 4.34)
ML265 Analog: PKLR (biochemical pActivity 5.6); PKM (biochemical pActivity 6.15); AMPC (biochemical pActivity 6.2)
PD233347: PKLR (biochemical pActivity 5.86); PKM (biochemical pActivity 5.49)
Urolithin C: PKLR (biochemical pActivity 6.39)
Dimethylaminomicheliolide: PKM (activator); STAT3 (inhibitor)
Mitapivat: PKM (activator; biochemical pActivity 7.0); PKLR (activator, allosteric modulator; biochemical pActivity 7.54; drug target); CYP19A1 (inhibitor)
TEPP-46: PKM (activator; biochemical pActivity 7.04; cellular pActivity 7.05)
DASA-58: PKM (activator; biochemical pActivity 7.42; cellular pActivity 7.28)
compound 16 [PMID: 31977207]: PKM (activator; biochemical pActivity 7.82)
WAY-389311: PKM (biochemical pActivity 4.4)
PD227986: PKM (biochemical pActivity 4.4)
PD228240: PKM (biochemical pActivity 4.4)
PD246443: PKM (biochemical pActivity 4.4)
PD148713: PKM (biochemical pActivity 4.4); RORC (biochemical pActivity 4.85); AMPC (biochemical pActivity 4.35)
WAY-350176: PKM (biochemical pActivity 4.45); RORC (biochemical pActivity 5.25); HTT (biochemical pActivity 5.55)
PD232115: PKM (biochemical pActivity 4.5)
Vitamin K5 (hydrochloride): PKM (biochemical pActivity 4.55)
PD216743: PKM (biochemical pActivity 4.55); MCOLN3 (cellular pActivity 5.64)
SINAPIC ACID: PKM (biochemical pActivity 4.58); PTGS2 (biochemical pActivity 4.55); PTGS1 (biochemical pActivity 4.41)
PD041298: PKM (biochemical pActivity 4.6)
WAY-314237: PKM (biochemical pActivity 4.6)
PD230975: PKM (biochemical pActivity 4.6)
WAY-602502: PKM (biochemical pActivity 4.6); FFP (biochemical pActivity 4.1)
RG108: PKM (biochemical pActivity 4.6); SSSIM (biochemical pActivity 6.22); DNMT1 (cellular pActivity 4.3)
ML112 Analog: PKM (biochemical pActivity 4.7)
WAY-344905: PKM (biochemical pActivity 4.75)
WAY-625382: PKM (biochemical pActivity 4.75); ALDH1A1 (biochemical pActivity 4.55); AMPC (biochemical pActivity 6.2)
WAY-303305: PKM (biochemical pActivity 4.75); GAA (biochemical pActivity 4.45)
BAS00093476: PKM (biochemical pActivity 4.8); AMPC (biochemical pActivity 5.35)
PD227306: PKM (biochemical pActivity 4.8); AMPC (biochemical pActivity 6.2)
WAY-347316: PKM (biochemical pActivity 4.85)
WAY-275400: PKM (biochemical pActivity 4.85); ALDH1A1 (biochemical pActivity 4.8); POLB (biochemical pActivity 4.05)
WAY-272172: PKM (biochemical pActivity 4.85); AMPC (biochemical pActivity 4.2)
WAY-308104: PKM (biochemical pActivity 4.85); AMPC (biochemical pActivity 4.65)
WAY-305271: PKM (biochemical pActivity 4.85); HSD17B10 (biochemical pActivity 4.4)
